# RNA folding

Organism: Bos taurus
Source: Gene Ontology annotations
Aspect: biological process
Evidence codes: IEA electronic annotation; ISS sequence or structural similarity

The process of assisting in the covalent and noncovalent assembly of single or multimeric RNAs into the correct tertiary structure.

Genes annotated directly (1):
- WRAP53 (WD repeat containing antisense to TP53): involved in, IEA; ISS

Genes annotated directly: involved in, IEA (5):
MCAT, IMP4, ERAL1, MTERF4, NOA1A

Identifier: GO:0034337
Parent terms: is a cellular process
